Organism: Homo sapiens
Source: DISEASES (Jensen lab), knowledge channel; confidence from 1 to 5

Genes annotated directly: confidence 5, MedlinePlus (7):
CALR JAK2 MPL ORAI1 STIM1 TET2 THPO

Term: myeloproliferative neoplasm
A myeloid neoplasm that is characterized by a group of slow growing blood cancers in which large numbers of abnormal red blood cells, white blood cells, or platelets grow and spread in the bone marrow and the peripheral blood.
Identifier: DOID:2226
Synonyms: chronic myeloproliferative disease; chronic myeloproliferative disorder; CMPD; CMPD, U; Myeloproliferative Neoplasms
Parent terms: is a myeloid neoplasm
Child terms with annotated genes: transient myeloproliferative syndrome (2); essential thrombocythemia (5); polycythemia vera (2)
